Organism: Homo sapiens
Source: miEAA, NPInter precursor

microRNAs (2):
- hsa-mir-448
- hsa-mir-6807

microRNA set: NONHSAG038476
